Organism: Gallus gallus
Source: miRDB v6.0
Method: targets predicted by MirTarget, scored from 50 to 100; a score above 80 is most likely real

Predicted targets, score 80 to 90 (41):
CYBRD1 FNTA SPRY4 SLC22A2 CAV2 LOC107049018 CD247 ATAD2B CDYL2 IRF1 LOC107051715 RAD23B AFF3 ENS-3 PCDH8 FSTL4 GPER1 STYX ITFG2 TGFBR2L IVNS1ABP PRKAA2 MPLKIP EFCAB1 NAT8L
CDK12 AKAP6 HVCN1 PHTF2 PLEKHA5 FAM204A PIGH PPP4R3B CPT1A RCBTB2 TENM1 OXNAD1 HTR1E FOXP2 ATP13A4 KERA

Predicted targets, score 90 to 100 (12):
UBL3, RARS2, ATP2A2, LHX2, TIMM23, C2orf72, CLIC4, P2RY8, DPP9, CACNA1B, LTK, RECQL5

Transcript models since retired from RefSeq, score 80 or more (50):
XM_001234658 XM_004938092 XM_004944816 XM_004949879 XM_004950239 XM_015273207 XM_015275297 XM_015275298 XM_015276399 XM_015276421 XM_015276428 XM_015276775 XM_015278191 XM_015278302 XM_015281479 XM_015281480 XM_015281481 XM_015281482 XM_015283699 XM_015284708 XM_015284709 XM_015286795 XM_015288082 XM_015291870 XM_015291876
XM_015291883 XM_015291886 XM_015291892 XM_015291896 XM_015291903 XM_015291912 XM_015291924 XM_015291932 XM_015291936 XM_015291953 XM_015291960 XM_015291980 XM_015291988 XM_015293990 XM_015293994 XM_015294159 XM_015297278 XM_015297488 XM_015297491 XM_015300112 XM_015300200 XM_414866 XM_418657 XM_420549 XM_424470

microRNA: gga-miR-6560-5p
